negative regulation of short-day photoperiodism, flowering
Arabidopsis thaliana, Gene Ontology annotations

Any process that stops, prevents or reduces short-day photoperiodism, where the response associated with the photoperiodism is flowering. Flowering is defined by the switch from the vegetative to the reproductive phase.

Identifier: GO:0048577
Synonyms: down regulation of short-day photoperiodism, flowering; down-regulation of short-day photoperiodism, flowering; downregulation of short-day photoperiodism, flowering
Parent terms: is a negative regulation of post-embryonic development; is a negative regulation of response to stimulus; is a regulation of short-day photoperiodism, flowering
Regulates: negatively regulates short-day photoperiodism, flowering
Aspect: biological process
Evidence codes: IMP mutant phenotype

Genes annotated directly (7):
- AGL15 (AGAMOUS-like 15): involved in, IMP PMID:17521410
- AGL18 (AGAMOUS-like 18): involved in, IMP PMID:17521410
- AT1G69570 (Dof-type zinc finger DNA-binding family protein): acts upstream of or within, IMP PMID:28758689
- AT5G46910 (Transcription factor jumonji (jmj) family protein / zinc finger (C5HC2 type) family protein): involved in, IMP PMID:30899015
- DNF (RING/U-box superfamily protein): acts upstream of or within, IMP PMID:20435904
- ELF6 (Zinc finger (C2H2 type) family protein / transcription factor jumonji (jmj) family protein): acts upstream of or within, IMP PMID:15377760
- PEP (RNA-binding KH domain-containing protein): involved in, IMP PMID:19576878
